Compounds and their targets, Probes & Drugs
Organism: Homo sapiens

Raf Kinase Inhibitor VI: BRAF (biochemical pActivity 5.76); PIK3CG (biochemical pActivity 4.6)
PD084044: BRAF (biochemical pActivity 5.82); RAF1 (biochemical pActivity 6.76); EPHX2 (biochemical pActivity 9.3)
CCT245232: BRAF (biochemical pActivity 6.38); HSF1 (biochemical pActivity 7.36; cellular pActivity 7.86); PIR (biochemical pActivity 7.39)
PD144366: BRAF (biochemical pActivity 6.43; cellular pActivity 7.03)
PD144368: BRAF (biochemical pActivity 6.43; cellular pActivity 7.08)
GSK854: BRAF (biochemical pActivity 6.6); TNNI3K (cellular pActivity 8.1)
PD134675: BRAF (biochemical pActivity 6.68); EGFR (biochemical pActivity 8.22)
PD217583: BRAF (biochemical pActivity 6.7; cellular pActivity 5.75)
GSK718429A: BRAF (biochemical pActivity 6.96)
PD083988: BRAF (biochemical pActivity 7.1)
TBAP-001: BRAF (biochemical pActivity 7.21; cellular pActivity 7.75)
PD085072: BRAF (biochemical pActivity 7.5)
PD118239: BRAF (biochemical pActivity 7.72; cellular pActivity 8.3)
PD141448: BRAF (biochemical pActivity 7.93; cellular pActivity 7.93)
BGB-283: BRAF (biochemical pActivity 8.14); RAF1 (biochemical pActivity 8.85)
EBI-907: BRAF (biochemical pActivity 8.15)
PLX7904: BRAF (biochemical pActivity 8.17; cellular pActivity 8.09)
ENCORAFENIB: BRAF (biochemical pActivity 8.63); RAF1 (biochemical pActivity 8.8)
PMID21802293C66: BRAF (biochemical pActivity 9.15); SRMS (inhibitor)
RAF709: BRAF (biochemical pActivity 9.32); RAF1 (cellular pActivity 6.1)
GNE-9815: BRAF (biochemical pActivity 9.72); RAF1 (biochemical pActivity 10.21)
PD217607: BRAF (cellular pActivity 5.72)
B-Raf IN 15: BRAF (cellular pActivity 5.9)
Pmd-PEG5-PEG5-Dab#1: BRAF (cellular pActivity 6.61)
Pmd-PEG6-3C-Dab#1: BRAF (cellular pActivity 6.7)
ML 786 dihydrochloride: BRAF (cellular pActivity 6.8)
Pmd-PEG4-3C-Dab#1: BRAF (cellular pActivity 6.91)
Pmd-PEG5-3C-Dab#1: BRAF (cellular pActivity 7.0)
Pmd-PEG3-3C-Dab#1: BRAF (cellular pActivity 7.01)
PD216221: BRAF (cellular pActivity 7.06)
VH-PEG4-BI: BRAF (cellular pActivity 7.08)
PD216223: BRAF (cellular pActivity 7.11)
PD216213: BRAF (cellular pActivity 7.12)
VH-2C-6C-Dab#1: BRAF (cellular pActivity 7.14)
PD144367: BRAF (cellular pActivity 7.15)
PD216211: BRAF (cellular pActivity 7.17)
Len(C)PEG4-BI: BRAF (cellular pActivity 7.18)
PD216207: BRAF (cellular pActivity 7.18)
PD216203: BRAF (cellular pActivity 7.21)
VH-PEG4-Dab#2: BRAF (cellular pActivity 7.24)
